NONHSAG050914
Homo sapiens, miEAA, NPInter precursor

microRNAs (5):
hsa-mir-181c, hsa-mir-181d, hsa-mir-206, hsa-mir-421, hsa-mir-6807
